# PD228301

Organism: Homo sapiens
Source: Probes & Drugs

Targets (8):
- ALDH1A1 (aldehyde dehydrogenase 1 family member A1): biochemical pActivity 4.9
- MAPT (microtubule associated protein tau): biochemical pActivity 4.9
- MEN1 (menin 1): biochemical pActivity 4.6
- LMNA (lamin A/C): biochemical pActivity 5.35
- GAA (alpha glucosidase): biochemical pActivity 4.55
- KMT2A (lysine methyltransferase 2A): biochemical pActivity 4.6
- L3MBTL1 (L3MBTL histone methyl-lysine binding protein 1): biochemical pActivity 6.15
- KDM4E (lysine demethylase 4E): biochemical pActivity 4.7
